# hypomyelinating leukodystrophy 6

Organism: Xenopus tropicalis
Source: Alliance of Genome Resources disease annotations
Evidence codes: IEA electronic annotation

A hypomyelinating leukodystrophy characterized by infant or early childhood onset of delayed motor development and gait instability, followed by extrapyramidal movement disorders, progressive spastic tetraplegia, ataxia, hypomyelination, cerebellar atrophy, and atrophy or disappearance of the putamen that has material basis in heterozygous mutation in the TUBB4A gene on chromosome 19p13.

Associated genes (1):
- tubb4a (tubulin beta 4A class IVa): implicated via orthology, IEA based on TUBB4A (Hsa), Tubb4a (Mmu)

Identifier: DOID:0060798
Synonyms: H-ABC; HABC; HLD6; hypomyelinating leukodystrophy with atrophy of the basal ganglia and cerebellum; hypomyelination with atrophy of basal ganglia and cerebellum
Parent terms: is a autosomal dominant disease; is a hypomyelinating leukodystrophy
